heterotaxy, visceral, 6, autosomal
Homo sapiens, GenCC gene-disease validity submissions

Identifier: MONDO:0013887

Genes (1):
- CFAP53 (cilia and flagella associated protein 53): strong (autosomal recessive, Labcorp Genetics (formerly Invitae)) PMID:22577226 PMID:25504577
